Organism: Mus musculus
Source: Enrichr library Allen Brain Atlas
Set type: genes expressed above or below the brain average in a brain structure
Resource: http://www.brain-map.org/

Up-regulated or higher (370):
Grp, Aadac, Abcb4, Acoxl, Acvr2b, Adam28, Adamts1, Adat1, Adcyap1, ADH1C, Aga, Aimp2, Akr1b10, Aldh16a1, Aldh1l2, Alkbh8, Alpi, Alppl2, Ankmy2, Arg1, Arhgap36, Arl6, Armcx3, Arr3, Arrdc1,
Art4, Aspn, Atoh1, Avp, Bbs10, Bcl2l10, Bcl2l14, Birc3, Bpifa1, Brd3, Brd8, Btbd16, C14ORF119, C1galt1, C2ORF49, C5ORF42, C9ORF152, C9ORF171, Camp, Camsap1, Caps2, Capsl, Castor1, Catsper3, Ccdc180,
Ccdc77, Ccdc78, Ccl22, Ccn4, Ccnb1, Cdc14a, Cdk20, Cdkn2c, Cep120, Cep63, Clca2, Clec12a, Cln3, Cnn2, Coq4, Coq8b, Crabp1, Csn2, Csrp2, Cst11, Ctsk, Cul7, Cxcl10, Cxcl13, CYP21A2,
Cyp26a1, Dcxr, Ddx19b, Ddx31, Ddx5, Degs2, Dhcr7, Dio2, Dlec1, Dlk1, Dlx1, Dmrtb1, Dnajc11, Dppa4, Drc11, Duoxa1, Dync2h1, E2f1, E2f2, Ears2, Ednra, Efhd1, Elf1, Elf2, Elof1,
Elovl3, Eml6, Epx, Erp29, Erp44, Esr1, Esyt3, Etv4, Exoc6, F2, F2rl3, Fars2, Fbp2, Fbxo10, Fezf1, Fgb, Fmo1, Fmo5, Foxb1, Foxc1, Foxl1, Frmpd2, Fscn3, Ftcd, Ftmt,
G6pc1, Gabrp, Gabrq, Galk1, Galm, Gca, Gch1, Rgs16, Gdf9, Gfra1, Gjd4, Gnai2, Gnas, Golga5, Golph3l, Golt1a, Gpc3, Gpc4, Gpr101, Gpr149, Gpr17, Gpr85, Gpx6, Grap2, Grn,
Grtp1, Gsx1, Gtf2h1, Gtf3c5, Ngb, Hand1, Hars1, Haus4, Hes7, HIST1H2BI, Hnf4a, Hnrnpd, Hoxb6, Hoxd10, Hpdl, Hsd17b13, Hspa13, Hyal1, Ift81, Igbp1, Igfbp1, Igfbp5, Ikzf1, Il13ra1, Il15ra,
Il20, Il4, Il4ra, Ilf3, Impa2, Ints8, Islr, Itgb7, Itih3, Kansl1, Katna1, Kcne4, Kiss1r, Klf15, Klf4, Klhl15, Kmo, Krt8, Lad1, Nrl, Leo1, Lfng, Lhx1, Lims2, Lrrc18,
Lrrc42, Ltf, Ly86, Lztfl1, Macrod1, Mageb16, Magel2, Mansc1, Mapk15, Mapkap1, Masp2, Me2, Med8, Meig1, Mettl22, Mettl8, Mlc1, Mmp11, Mogat1, Mogat2, Mpo, Mrpl32, Myoz1, N4bp2l1, Nipsnap3a,
Nkd1, Nlrc4, Nlrp5, Nlrx1, Nnat, Nol3, Npl, Nr1d1, Nr5a1, Nsmce1, Nts, Nubp2, Odad4, Otp, Oxt, Panx3, Parp10, Parp14, Parp9, Pcsk1, Pdik1l, Pecr, Peg10, Peli1, Per2,
Pfn3, Pilrb1, Pkd1l1, Plcb3, Plek2, Plpp2, Plscr3, Pnck, Poldip3, Pomc, Pou2f2, Prkcsh, Prkd3, Prpsap1, Psma8, Psmb11, Psmd4, Ptger4, Qrfp, Rab44, Rabl3, Rarres2, Rasa4, Rbbp6, Rbbp8,
Rec8, REG1B, Retn, Rftn1, Rgs1, Rhbdd2, Rhpn2, Rmi1, Rnf139, Rnf144b, Rnpc3, Rpl19, Rpp21, Rps12, Rrp12, Sass6, Scg2, Sctr, Sdcbp2, Sectm1b, Sell, SERPINA1, Serpina7, Serpine1, Sft2d2,
Sgpp1, Sh3yl1, Slc15a2, Slc16a10, Slc29a3, Slc33a1, Slc43a1, Slc45a3, Slc47a1, Slc4a1, Slc5a11, Slc5a3, Slc67a1, Slmap, Smtn, Sod3, Spcs2, Spink5, Spint1, Spint2, Srsf2, Stk32a, Stk4, SULT1C3, Syt10,
Taf1d, Tap1, Tars1, Tbc1d10c, Tbrg4, Tcf12, Terf1, Tfcp2, Thap1, Thsd1, Timp1, Tmem128, Tmem176a, Tmem176b, Tmem185b, Tmem190, Tmem204, Tmem209, Tmlhe, Traf5, Trmt11, Tspan10, Tuba1a, Txnip, Ufsp1,
Umod, Usp11, Vax1, Vgf, Vip, Vipr2, Vps13c, Wdhd1, Wdr46, Wdr55, Wee2, Wfdc9, Wnt2b, Wwp2, Yipf6, Zbp1, Zfp128, Zfp598, Zfp691, Zmym3

Down-regulated or lower (422):
Pwwp3b, Vps33b, Gcnt3, Zfyve9, Tmem165, Ranbp17, Lyzl4, Piga, Micu1, C12ORF43, Mitd1, Nanos3, Map3k13, Ube2m, Rrp1b, Htr2b, Otop2, Il12a, Igsf10, Heca, C6ORF47, Mme, Adarb2, Tmbim4, Mthfd1,
LOC101928220, Rnd1, Nol8, Hexa, Wdr7, Drd3, C17ORF75, Clec4d, Dock9, Fut2, Mmp10, Sgf29, Wrn, Larp6, Mchr1, Fbxl20, Fam151b, Slc34a3, Eny2, Nudt19, Ruvbl1, Txndc8, Rc3h1, Praf2, Nom1,
Mark2, Mnat1, Ppp2r2d, Cplx3, Sec14l3, Eid2, Psmd13, Prss36, Sin3a, Ankrd40, Ccdc43, Tpi1, Caln1, Cep152, Stxbp4, Coro6, Flvcr1, Xaf1, Aqp11, Snx31, Rnf146, Flt4, Tmem14a, Cd93, Prpf4b,
LOC100505767, Herpud2, Trim55, Mab21l3, Rgs9bp, Eif4e, Usp49, Dis3l, Atp5f1c, Diras2, Tmem126b, Tnfaip3, Il23r, Pdrg1, Ndufb2, Nipa1, Ndc80, Hoxb9, Kcnab3, Dstn, Ncbp1, Nt5c1a, Pebp1, Rab2b, Zbtb7b,
Agps, Cfap70, Bphl, Inpp5j, Pcdha12, Trnp1, Ccm2, Kcna1, Magi3, Ndufb6, Ganc, Acox2, Ccdc42, Rbm41, Erbin, Eno3, Frmpd4, Ccdc27, Rbm28, Npepl1, Pklr, Ywhag, Pofut1, Ppp1cb, Uros,
Pi15, Gpatch2, Slc35c1, Scube2, Dusp23, Dbh, Socs2, Gpr3, G0s2, Insc, Dlx4, Disp1, Xkr5, Khdrbs1, Frmd5, Lgi2, Serpini1, Dffb, C18ORF32, Ift20, Krt36, Vmo1, Dapk3, Ipo7, Tagln3,
Gmpr2, Dact1, Rabep1, Sypl2, Rapgef2, Dixdc1, H1f0, Coq3, Mecom, Fkbp2, Ninj1, Abcg1, Pgpep1l, Dhx38, Eif5a2, Cdk14, Eri2, Bcas3, Hectd1, Rassf5, Btbd1, Cdc5l, Galnt7, Glrx, Cbx8,
Dda1, Acvr1, Got2, Ola1, Zfp106, Slc28a1, Bud13, Myh10, Tfap2e, Cisd1, Mcat, Dhx37, Hpn, Pmm1, Smc2, Traf4, Lgsn, Prpf40b, Wnk2, Tnks, Pttg1, Map1lc3b, Acot4, Soat1, Prkdc,
Hipk4, Dazap2, Zzz3, Zfp212, Mphosph8, Dnttip2, Mon1a, Zfp787, Hoxa6, Rbms3, Sec23ip, Stbd1, C16ORF74, Nefh, Pcdhga2, Bpgm, Eppk1, Hpse2, Fyttd1, Rb1cc1, Zbtb7a, Arpp19, Eno1, Rras, Irgq,
Acbd7, Slc12a5, Trnau1ap, Edem3, Adap1, Mier1, Atg16l1, Tnks2, Lypla1, Hfe, Gpr158, Lbr, Rlim, Arhgap10, Slc2a8, Arhgef11, Zfp322a, Inpp5e, Gpatch8, Plaa, Fam170a, Zbtb41, CXORF56, Cpxcr1, Acad11,
Adra2c, Ddx1, Ibsp, Klk14, Aen, Pif1, Cep68, Eef1akmt1, UQCRHL, Tcap, Slc7a2, Svip, Tmem25, Kcnj12, Wdr62, Tmem63c, Sf3b5, Lyst, C14ORF2, Gpd1, Tmem106a, Cndp2, Tmed7, Ndufb3, Dhx29,
Sec11a, C16ORF96, Gcdh, Eif4e2, Mrps33, Zic3, Agk, Myo18a, Plau, Ociad1, Pard6a, Actr6, Paqr9, Sap30l, Ctr9, Thsd7a, Slc37a4, Pcdhb8, C2ORF68, Recql, Ppp3cc, Sack1d, Cacng7, Crb2, Nkiras1,
Scin, Fiz1, Kpna2, Wars1, Jakmip2, Cerk, Ndp, Lrpprc, Usp13, Abo, Slc24a4, Map1lc3a, Kcnc3, Rgs7bp, Nln, Ogdhl, Irag2, Mecr, Pcdhb3, CYP4F2, Gapdhs, Aifm2, Prdx5, Reep1, Cadm4,
C1ORF27, Tada3, Cdh19, Prdm2, Ttbk2, Kctd15, Rnf157, Tufm, Polr2j, Tusc1, Taok3, Gpr152, Mfap4, Bms1, L3mbtl4, Il12rb1, Uspl1, Jrkl, Gmppa, Wdr81, Napg, Fbxo41, Ak3, Wdfy2, Arb2a,
Bag5, Arsj, Sfmbt2, Slc36a3, Pnliprp1, Ubxn7, Rab23, Coxfa4, Eaf1, Trim35, Kcna2, Zbtb10, Parp2, Fhip2b, Pop7, Fkbp8, Zfp329, Fndc5, Otop3, Trim37, Slc36a1, Eif4b, Bmpr2, Tulp1, Zswim4,
Slc35d3, Trim47, Shld2, Surf1, Mypop, Gls2, Arid4b, Klhl29, Armc6, Coq5, Adamts17, Ttc36, Ro60, Slc45a4, Fcmr, Xtbd1, Atxn7l3, Mob4, Eif2ak1, Dnm3, Zwilch, C16ORF93, Mrs2, Plekhg1, Cdk16,
Selenbp1, Surf2, Tbc1d5, Ubap1, Dna2, Mrpl3, Or2b11, Necab3, Zfp592, Ankzf1, Tmem151b, Vax2, Zkscan6, Cep76, Anapc11, Lama5, Zc3hav1l, Clmn, C5ORF15, Mrtfa, Tmem69, Mindy2

Set: Suprachiasmatic nucleus
